ARID3A (AT-rich interaction domain 3A)
Homo sapiens, ChEA3 tissue library, osteoblast

Content: genes co-expressed with the factor in samples of this tissue

Co-expressed genes (299):
SALL1, ACVRL1, DKK1, NYNRIN, SHOX2, CEBPB, COL7A1, ADM, RGL3, ISL2, CLDN7, SLC26A6, XPC, TLE1, TBX4, RP11-78F17.3, STK11, FOXF1, GJD3, TCIM, CEBPD, CFAP126, STRA6, IRAK3, CHRM2,
F10, CNNM1, SNX19P2, TBX5, OBSL1, TWIST2, TNFSF13B, TNFAIP2, MEIS1, PRKG2, TMT1A, S1PR3, SOCS1, SBNO2, PISD, SOD3, RAB3D, CD79B, GRAMD1A, SLC7A5P2, OLFM4, YPEL4, SAFB2, TBX3, ANO4,
SHOX, OAF, SIM1, ADCY3, OSBPL5, ALDH1A1, STEAP2, EVA1C, LDB1, CIMAP1B, RASL11A, KCNQ3, MYLKP1, CSF1, GRIA1, AC234582.2, EDNRB, OBSCN, RIPOR3, PSG9, SOD2, HLA-H, MASP1, HOXC11, CHKB-CPT1B,
AVIL, FOXF2, S1PR2, LINC02572, EIF4BP2, HOXC13, HCG4P11, CLDN23, DAPK2, CYP7B1, SFRP1, JAK3, FBLN1, POM121L7P, SERINC2, CFD, IRS2, EPHB6, RPL36A-HNRNPH2, ZBTB7A, CLIC6, ZBTB16, BRINP2, PITX1, ZNF519P3,
ADH1B, PLEKHA6, AC114755.3, SYPL2, TYMP, PIK3R1, PTK2B, CRABP1, CTD-2545G14.7, DGAT2, TTTY25P, DAB1, ALDH3B1, POM121L3P, GLDN, C1RL, LYPD3, OSR2, ADAM33, MAP3K12, SLC22A17, SERPINH1P1, TRANK1, SIX5, TBKBP1,
PCDH8, OR7E4P, PGM5, GPRC5B, BHLHE22, SH3BP2, GPR153, PRSS59P, MAOA, ACSS1, SLC39A8, C3, PKD1L2, PDZK1IP1, APBB1IP, DPT, POM121L1P, ROM1, LMTK3, HOXA11, XXBAC-BPG246D15.9, CHRDL1, HOXD10, EEPD1, SORBS1,
ATG16L2, PRIMA1, OTULINL, C1QTNF1, HIP1R, SERPING1, GRTP1, ARHGEF25, TNIP2, IRF2BPL, APCDD1, CRTC1, PGS1, SHC3, HOXD12, PRR5, HOXD13, AC018738.2, PNPLA2, APOD, LPIN3, REXO1L2P, ADH1A, KRT38, RP13-88F20.1,
WNT2, WASH7P, MARCHF10, CHST7, CTD-2576F9.1, CCDC102A, SLC16A5, ISL1, RP11-231C18.3, TMEM259, MAB21L1, RP11-15E1.6, OR13C2, BCRP1, MAGEC2, ACKR4, RARRES1, RGCC, RP3-509I19.1, CLDN11, TNFSF12, SAA2-SAA4, ECE1, MBL1P, CPXM2,
AGTRAP, ZNF703, FAM162B, SHROOM3, SAA2, CYB5A, SUCLA2P1, ADRA1B, GLUL, TCEA3, CYP19A1, PTCH1, SLC10A6, MIB2, SNCAIP, ARAP1, WHAMM, FTH1P3, RASL11B, NYAP1, STAT5B, TERT, AC069368.3, RPL3P2, TAPBP,
CLU, CROCCP2, MATN2, PGM5P4, TNFSF14, PCDH8P1, CP, CASP1, HIC1, EEF1A1P10, APBA3, FBLN2, KRT8P48, PRDM8, PSG3, STOM, HECW1, HPSE2, BATF2, ADGRA2, BICRA, PPARG, RP11-1035H13.3, SULT1C2, CBX7,
ELF3, PLEKHH3, IFITM2, HLA-E, CAPN3, GPX1P2, HOXD11, UCN, SOX13, HSD11B1, TMEM79, CSPG4P5, BMF, ACBD4, SAA1, DLG4, RP11-589F5.4, CTA-351J1.1, CNN2P1, C1QTNF7, ZNF444, CPT1C, AC011295.1, NR2F6, EEF1A1P4,
METRN, ZNF775, SNX27, GRK5, CYBC1, TDRD10, OGFR, RP1-4G17.5, COL27A1, SHROOM1, MGAT1, CTD-2666L21.3, C1R, PIM3, NIPAL4, AC023274.6, TBX2, PSG4, OR7D4, IL17RC, DENND2D, UNC93B6, POM121L9P, CTC-260F20.3
